Disease: Flavivirus Infections
Species: Rattus norvegicus
Database: Rat Genome Database disease ontology annotations
Description: Infections with viruses of the genus FLAVIVIRUS, family FLAVIVIRIDAE.
Identifier: DOID:9004146
Synonyms: Flavivirus infection; Flavivirus infectious disease
Parent terms: is a Flaviviridae Infections
Child terms with annotated genes: tick-borne encephalitis (2); Zika fever (9); Japanese encephalitis (2); dengue disease (21); West Nile fever (11); yellow fever (1)
Evidence codes: ISO sequence orthology

Genes annotated directly (1):
- Prf1 (perforin 1): ISO PMID:21908734

Further genes annotated to more specific terms (44):
Irf5, Xbp1, Ddit3, Clec5a, Cxcr2, Ifih1, Cd40, Lcn2, Camk2n1, Il21, Ifnl1, Cd209d, Edem1, Mir146a, Mavs, Cd40lg, Ido1, Ppp1r15a, Gc, Atg16l1, Mir21, Atf4, Ccr5, S100b, Tlr3,
Rfc1, Il1rl1, Hspa5, Sting1, Mill2, Osbp, Cd1d1, Il33, F2, Plce1, Rnasel, Fcgr2a, Rig1, Tap2, Stat2, Ern1, Ripk3, Mapk8, Slc6a4
